Zfp92
Mus musculus, miEAA, miRTarBase mature

microRNAs (30):
- mmu-miR-466m-5p
- mmu-miR-466k
- mmu-miR-297a-5p
- mmu-miR-466a-5p
- mmu-miR-335-3p
- mmu-miR-466l-5p
- mmu-miR-466d-5p
- mmu-miR-1198-5p
- mmu-miR-448-3p
- mmu-miR-466p-5p
- mmu-miR-466i-5p
- mmu-miR-653-5p
- mmu-miR-495-3p
- mmu-miR-669j
- mmu-miR-297c-5p
- mmu-miR-1192
- mmu-miR-466h-5p
- mmu-miR-1187
- mmu-miR-592-5p
- mmu-miR-669m-5p
- mmu-miR-669n
- mmu-miR-466e-5p
- mmu-miR-669i
- mmu-miR-466j
- mmu-miR-694
- mmu-miR-511-3p
- mmu-miR-297b-5p
- mmu-miR-466n-5p
- mmu-miR-3065-5p
- mmu-miR-409-3p
